megagametogenesis
Arabidopsis thaliana, Gene Ontology annotations

The process whose specific outcome is the progression of the embryo sac over time, from its formation as the megaspore to the mature structure. The process begins when three of the four haploid megaspores disintegrate, and the fourth undergoes mitosis giving rise to a binucleate syncytial embryo sac. The two haploid nuclei migrate to the opposite poles of the embryo sac and then undergo two rounds of mitosis generating four haploid nuclei at each pole. One nucleus from each set of four migrates to the center of the cell. Cellularization occurs, resulting in an eight-nucleate seven-celled structure. This structure contains two synergid cells and an egg cell at the micropylar end, and three antipodal cells at the other end. A binucleate endosperm mother cell is formed at the center.

Identifier: GO:0009561
Synonyms: embryo sac development from the megaspore; megagametophyte nucleus division
Parent terms: is a multicellular organismal process; part of embryo sac development
Child terms with annotated genes: antipodal cell differentiation (3); embryo sac cellularization (5); embryo sac central cell differentiation (32); embryo sac egg cell differentiation (4); embryo sac morphogenesis (3)
Aspect: biological process
Evidence codes: IBA biological aspect of ancestor; IEA electronic annotation; IGI genetic interaction; IMP mutant phenotype

Genes annotated directly (36):
- APC2: involved in, IMP PMID:14508008
- NRPA2 (nuclear RNA polymerase A2): involved in, IMP PMID:18723889; IEA
- AT5G57790 (uncharacterized protein): acts upstream of or within, IMP PMID:25693728 | involved in, IBA
- EDA1 (F-box associated ubiquitination effector family protein): acts upstream of or within, IMP PMID:15634699
- AT3G63480 (ATP binding microtubule motor family protein): acts upstream of or within, IMP PMID:24667993
- AT4G31615 (Transcriptional factor B3 family protein): acts upstream of or within, IGI with REM1, AT4G31615, AT4G31620 PMID:31708954
- UVI4-LIKE (UV-B-insensitive 4-like protein): involved in, IMP PMID:22167058
- UVI4 (uv-b-insensitive 4): involved in, IMP PMID:22167058
- EDA5 (Exostosin family protein): acts upstream of or within, IMP PMID:15634699
- NRPC2 (nuclear RNA polymerase C2): involved in, IMP PMID:18723889; IEA
- REM1 (Transcriptional factor B3 family protein): acts upstream of or within, IGI with REM1, AT4G31615, AT4G31620 PMID:31708954
- CHR11 (chromatin-remodeling protein 11): involved in, IMP PMID:16286646
- ATSUV3 (ATP-dependent RNA helicase): acts upstream of or within, IMP PMID:15634699
- RHF1A (RING-H2 group F1A): acts upstream of or within, IGI with RHF2A PMID:18552199
- SYN3 (Rad21/Rec8-like family protein): acts upstream of or within, IMP PMID:17488242
- EDA10 (SEC7-like guanine nucleotide exchange family protein): acts upstream of or within, IMP PMID:15634699
- EDA7 (embryo sac development arrest 7): acts upstream of or within, IMP PMID:15634699
- EDA6 (embryo sac development arrest 6): acts upstream of or within, IMP PMID:15634699
- AT2G17740 (Cysteine/Histidine-rich C1 domain family protein): acts upstream of or within, IMP PMID:28107777
- KIWI (ssDNA-binding transcriptional regulator): involved in, IMP PMID:35498668
- EDA2 (Serine carboxypeptidase S28 family protein): acts upstream of or within, IMP PMID:15634699
- AT4G33620 (Cysteine proteinases superfamily protein): acts upstream of or within, IGI with AT1G09730 PMID:29066667
- EDA12 (embryo sac development arrest 12): acts upstream of or within, IMP PMID:15634699
- RH36 (RNA helicase 36): acts upstream of or within, IMP PMID:20738726
- AT3G06600 (uncharacterized protein): involved in, IMP PMID:39285059
- EDA4 (Bifunctional inhibitor/lipid-transfer protein/seed storage 2S albumin superfamily protein): acts upstream of or within, IMP PMID:15634699
- EDA8 (Putative membrane lipoprotein): acts upstream of or within, IMP PMID:15634699
- EDA3 (DnaJ/Hsp40 cysteine-rich domain superfamily protein): acts upstream of or within, IMP PMID:15634699
- SWA1 (transducin family protein / WD-40 repeat family protein): acts upstream of or within, IMP PMID:15634699
- RHF2A (RING-H2 group F2A): acts upstream of or within, IGI with RHF1A PMID:18552199
- AT4G31620 (Transcriptional factor B3 family protein): acts upstream of or within, IGI with REM1, AT4G31615, AT4G31620 PMID:31708954
- EDA11 (Cysteine/Histidine-rich C1 domain family protein): acts upstream of or within, IMP PMID:15634699
- AUG6 (HAUS augmin-like complex subunit): acts upstream of or within, IMP PMID:27121542
- EDA14 (embryo sac development arrest 14): acts upstream of or within, IMP PMID:15634699
- EDA9 (D-3-phosphoglycerate dehydrogenase): acts upstream of or within, IMP PMID:15634699
- BR6OX1 (brassinosteroid-6-oxidase 1): involved in, IMP PMID:21364326

Further genes annotated to more specific terms (43):
AGL61, AHP2, AHP3, AHP5, AT1G60460, AT1G76110, AT3G49080, AT5G23405, BLH1, BRCA2(IV), CPSF73-II, EDA24, EDA25, EDA30, EDA31, EDA32, EDA34, EDA35, EDA36, EDA39, EDA40, EDA41, FU, GFA2, HIK,
HMG, HMGB6, IND, LIS, MEE23, NFD1, NFD2, NFD3, NFD4, NFD5, NFD6, NOP10, PFS2, SBP2, SYCO ARATH, TES, TTN5, WDR55
